Organism: Rattus norvegicus
Source: Gene Ontology annotations
Aspect: biological process
Evidence codes: ISO sequence orthology; ISS sequence or structural similarity

Genes annotated directly (1):
- Rab13 (RAB13, member RAS oncogene family): involved in, ISS; ISO

GO term: trans-Golgi network to recycling endosome transport
The directed movement of substances, in membrane-bounded vesicles, from the trans-Golgi network to the recycling endosomes.
Identifier: GO:0044795
Parent terms: is a endosomal transport
